Naive CD4+ T cell, Spleen, Melanoma
Mus musculus, CellMarker 2.0

Cell Ontology: CL:0000895
Papers: Conditional Deletion of Pdcd1 Identifies the Cell-Intrinsic Action of PD-1 on Functional CD8 T Cell Subsets for Antitumor Efficacy. Frontiers in immunology 2021 (PMID 34912335)
Tissue: Spleen
Condition: Melanoma

Marker genes (1):
- Cd4 (CD4 antigen): experiment (PMID 34912335)
